Organism: Homo sapiens
Source: miEAA, Cellular miRNAome Highly expressed mature

microRNAs (9):
- hsa-let-7f-5p
- hsa-miR-10a-5p
- hsa-let-7a-5p
- hsa-miR-21-5p
- hsa-miR-222-3p
- hsa-miR-30a-5p
- hsa-miR-22-3p
- hsa-miR-92a-3p
- hsa-miR-100-5p

microRNA set: Highly expressed in Schwann cell
